microRNA set: mir-188
Species: Rattus norvegicus
Database: miEAA, miRBase Family precursor

microRNAs (2):
- rno-mir-188
- rno-mir-532
